# Ak3

Organism: Mus musculus
Source: miEAA, NPInter mature

microRNAs (8):
mmu-miR-1197-3p, mmu-miR-133a-3p, mmu-miR-133b-3p, mmu-miR-224-5p, mmu-miR-27a-3p, mmu-miR-27b-3p, mmu-miR-673-3p, mmu-miR-877-3p
